positive regulation of nitric oxide biosynthetic process
Macaca mulatta, Gene Ontology annotations

Any process that activates or increases the frequency, rate or extent of the chemical reactions and pathways resulting in the formation of nitric oxide.

Identifier: GO:0045429
Synonyms: positive regulation of nitric oxide anabolism; positive regulation of nitric oxide biosynthesis; positive regulation of nitric oxide formation; positive regulation of nitric oxide synthesis; up regulation of nitric oxide biosynthetic process; up-regulation of nitric oxide biosynthetic process
Parent terms: is a positive regulation of biosynthetic process; is a regulation of nitric oxide biosynthetic process
Regulates: positively regulates nitric oxide biosynthetic process
Aspect: biological process
Evidence codes: IBA biological aspect of ancestor; IEA electronic annotation; ISS sequence or structural similarity

Genes annotated directly (2):
- DDAH1 (dimethylarginine dimethylaminohydrolase 1): involved in, IEA; IBA
- ESR1 (estrogen receptor 1): involved in, ISS

Genes annotated directly: involved in, IEA (16):
- AKT1 (AKT serine/threonine kinase 1)
- AGXT2 (alanine--glyoxylate aminotransferase 2)
- INSR (insulin receptor)
- HSP90AA1 (heat shock protein 90 alpha family class A member 1)
- ASL (argininosuccinate lyase)
- TNF (tumor necrosis factor)
- IL1B (interleukin 1 beta)
- CD36 (CD36 molecule)
- TLR6 (toll like receptor 6)
- SMAD3 (SMAD family member 3)
- CLU (clusterin)
- IFNG (interferon gamma)
- KLF4 (KLF transcription factor 4)
- APOE (apolipoprotein E)
- CLEC7A (C-type lectin domain containing 7A)
- PKD2 (polycystin 2, transient receptor potential cation channel)
